Organism: Homo sapiens
Source: Human Phenotype Ontology gene annotations

Genes with this phenotype in their diseases (1):
- HOXA13 (homeobox A13): hand-foot-genital syndrome (OMIM:140000, 1/1)

Phenotype: Tarsometatarsal synostosis
Identifier: HP:0100329
Synonyms: Fused bones of the midfoot
Parent terms: is a Metatarsal synostosis; is a Tarsal synostosis
